Organism: Homo sapiens
Source: DIANA-TarBase v9

Targets supported by AGO-IP (17):
- AQP4 (aquaporin 4)
- CCDC181 (coiled-coil domain containing 181)
- DLX5 (distal-less homeobox 5)
- FHAD1 (forkhead associated phosphopeptide binding domain 1)
- HNRNPH2 (heterogeneous nuclear ribonucleoprotein H2)
- MAMDC2 (MAM domain containing 2)
- NOS2 (nitric oxide synthase 2)
- POF1B (POF1B actin binding protein)
- PPFIA4 (PPFI scaffold protein A4)
- PTCH2 (patched 2)
- RARB (retinoic acid receptor beta)
- RFX4 (regulatory factor X4)
- RGPD4 (RANBP2 like and GRIP domain containing 4)
- SPDYE6 (speedy/RINGO cell cycle regulator family member E6)
- TMEM200A (transmembrane protein 200A)
- TTC23L (tetratricopeptide repeat domain 23 like)
- ZNF568 (zinc finger protein 568)

Targets supported by AGO-IP, HITS-CLIP (2):
SCN2A TUBA1A

Targets supported by AGO-IP, PAR-CLIP (1):
- FSTL1 (follistatin like 1)

Targets supported by Chimeric fragments (2):
- RNF144B (ring finger protein 144B)
- SHOC2 (SHOC2 leucine rich repeat scaffold protein)

Targets supported by Chimeric fragments, HITS-CLIP, PAR-CLIP (2):
- AGO4 (argonaute RISC component 4)
- ZNF622 (zinc finger protein 622)

Targets supported by Chimeric fragments, PAR-CLIP (3):
- ARIH1 (ariadne RBR E3 ubiquitin protein ligase 1)
- RBBP6 (RB binding protein 6, ubiquitin ligase)
- RPS14 (ribosomal protein S14)

Targets supported by HITS-CLIP (861):
LONRF2, SUCO, SCG2, RELN, ANGEL1, PMPCB, AASDHPPT, C6orf62, ARMC8, PTCD3, LCOR, PEX3, EDEM3, CDS1, ESCO1, CPNE3, ENSG00000285238, VDAC3, HERC6, PHTF2, TM9SF3, PUS7, PTGDS, TRIB3, KANK1,
COPG2, MVP, GDPGP1, FBXL20, JARID2, HAS2, HBP1, COG3, CIC, LRRC58, FAABTP, FGFR1, ITPRID2, SORL1, VTA1, GNB1, ENSG00000256500, EMD, NIPBL, HMBOX1, LRRC1, CDCA4, KLHL4, EDC4, ULK1,
PRKAB2, GGA3, OBSL1, NBR1, DOCK1, ADGRG1, TRPM7, UBE3A, NLRX1, PCDHA12, HERPUD1, SNTB2, DCAF1, SIPA1L2, RPL5, ZBTB9, RSBN1, NCBP2AS2, MBNL3, DPP10, SCRN3, BRI3BP, ACTN1, RNF213, PCDHAC2,
HMGXB4, PCDHA9, CHRM5, SUPV3L1, CYP51A1, BBS4, RAD51, DLST, ELP2, LPCAT3, TAP2, ZNF638, NCBP3, DTNA, CYP46A1, TGFBRAP1, STK38L, SOBP, ARPC1B, BMPR2, ZCCHC12, PRICKLE2, ZNF267, EFR3A, COQ5,
CEBPG, HPS3, KAT6B, KCND3, SEPTIN3, MRPL10, NUDT12, APP, JAK1, PACS1, PBX1, CCT6A, HSP90AA1, UBTD2, DYNC2H1, LZTR1, EGFR, HLF, WASL, HERC4, EIF4ENIF1, PAK2, CEL, PSMD4, DNAAF9,
SPCS3, ARID4B, RIPK2, SDR39U1, ANKRD30B, CLASP2, PCDHA4, H2BC12L, TMX3, STC2, ZDHHC6, H3C3, COPS6, BACE1, HDHD2, DUOX2, ZKSCAN1, F8A1, TAF12, SLC75A1, ZNF275, KNL1, XK, BAG5, CHP1,
MON1A, SUFU, MIDEAS, CARM1, TMED5, PML, RGS5, EIF4B, ASB6, ZMYM1, DGKH, ANKRD34A, SPTSSB, CSTF1, TLN2, AP4B1, ANKRA2, PRKG1, ACO1, GSG1L, RNF13, BLMH, ABI2, CACYBP, PLPPR2,
GPR160, SOD2, UBE2O, ZBTB34, PCDHA10, TRAPPC2B, PDS5B, PCDHA13, SNRNP40, CYB5R1, PDIA4, SLC38A6, XRN2, BCAS3, TAF5L, SEMA4D, ACY1, PLPPR3, ERBIN, TSHZ1, POLDIP2, CUL4A, ACTN4, CCNJ, PPP1R11,
TAS2R4, IKBKB, CTDSPL, SNX25, HECW1, CUL2, REEP1, SLC16A9, AP5B1, MAP1A, ARPC5, H2BC3, CIP2A, RASA2, ROCK1, ELOVL4, ABR, ENSG00000256349, INPP1, SPTAN1, AGK, LRCH3, GIT1, LRRK1, CBLB,
SLC29A2, PPWD1, SF3B1, RNF19A, SLC43A2, PPP6R2, EZH1, SMURF2, CLCC1, SLC45A3, MSH5, ZNRF2, H2BC11, CD164, USP34, REPS2, NBEA, PPIB, ZC3H7B, CLCN5, CCNY, CLU, COASY, ABCB8, PRPS2,
MRPL1, OGDH, ATOSA, SLC10A3, NUP210, ACADSB, MEF2D, PAK5, JMY, SLC35F5, EID1, RFWD3, SLC25A38, PXDN, HIF1A, GPR139, BIRC6, ENTREP3, PIEZO1, AP3B1, CDK11B, INTS1, SLC66A2, HELZ, XPR1,
L3MBTL2, SIK2, AKAP12, SESN2, GAD1, LTBP1, ENG, DNMT3B, TTL, CIART, TRIM28, CWF19L1, PXYLP1, KIF2A, SLC1A5, SH3D19, FURIN, YTHDF2, TTC12, PYGB, CDC42BPB, POU2F1, LURAP1L, NUDT22, CTSC,
SLC25A22, RBM24, FOXC1, TRAM1, UBR3, QSER1, TUBGCP2, MTFR1, CNTNAP1, PPP2R2C, SYNJ1, CHMP4B, EPHX4, ANKHD1, MYORG, DCTN1, BOD1L1, PHF3, KCNT1, MAN2B2, USP16, PHC3, NOTCH3, EGR1, PCDHA8,
GAP43, IPO11, CLIP2, CHSY1, SRSF1, MYO6, ZNF326, NFAT5, AKAP9, XYLT1, RSF1, RING1, DUSP1, TAF1B, NT5E, MAP3K5, GTPBP1, DRAM2, H1-3, UPF2, FAM171A2, AP5M1, SNX9, RDH13, SYNPO2,
LTBR, IFIH1, CAB39, WWP2, POU3F2, MAN2A1, PC, ENSG00000284341, ARPP21, SUGT1, AKAP11, HPS6, MPV17, GRIN2B, MYLK, FBXO21, GPR180, IGSF8, WDR19, SDHA, DOP1B, DMAP1, MCUR1, RBM28, SERPINE2,
NR2C2, AMZ2, MTHFD2, TRIB1, PRDM4, RNF139, ID1, MKLN1, DAPK3, L1CAM, IMPDH1, PAAF1, FBXO3, ZNF207, USP54, RCOR3, AGAP1, STXBP1, ARFGAP3, B3GALNT1, SLC16A2, CNNM2, EIF3F, SYN2, ENSG00000249319,
DYNC1LI2, CLASP1, PRKRA, PCDHAC1, CAMK4, TMEM33, PCNA, UBE2W, MAPT, GEMIN5, POLR1B, YIPF4, DGKD, NR2F6, ENSG00000286001, BIN1, RENBP, FDFT1, DHX9, PCDHA7, PKN1, TXN2, MRPL43, UTP15, GATAD2A,
NPEPL1, TNFRSF21, ZNF507, HSPA1L, CUL4B, MAPK8IP1, PRR11, FBN1, HMG20A, PPM1K, WDR26, CHD3, NPNT, RNF40, AP1S2, ESRRA, RAB11FIP1, GRIN1, PKNOX1, RAB8B, ZMYND8, NUP188, STX16-NPEPL1, GNG5, DCAF12,
MINDY2, CTSA, HMCN1, SEC23A, TBL3, PTPRJ, PRADC1, PPP1R21, RUNX1T1, SHANK3, SGMS2, HMGA2, LATS2, NUCKS1, ANKRD44, PCDHA11, SIX4, UPF1, SCAPER, H3C8, CABIN1, MAGI3, SYNDIG1, MYBPC3, FGF20,
LAMTOR1, HSDL2, RDH11, NFKBIE, GATA4, IGF2R, CMTM6, CDC5L, NAV1, FBXO28, ATP2B1, EIF2AK4, UBE4B, SLC4A7, EN2, MATR3, UBE2V1, B3GNT2, TPPP, RPS6KC1, FANCI, KIAA0232, NNT, SMURF1, PRDX3,
NDUFA13, USP24, IGF1, SRP54, ZFAND6, SF3B2, FCGBP, PHC2, PLXDC2, DNAJC14, H3-7, RGMB, FAM219A, DAPK1, PHIP, PLEKHG4B, PPP1R15B, PRDM2, COPB2, CSRNP1, RBFOX2, AMIGO1, ANXA5, RHOBTB3, CNOT7,
BUD23, TNRC6B, ENSG00000250264, ENPP4, CTTNBP2, RAB8A, BCKDK, MYRIP, NLGN4X, C17orf113, IRF2BPL, H2BC9, UNC80, H2BC7, TADA2A, B3GALT2, GTF2F2, BABAM2, ABHD14A-ACY1, EPG5, HACD3, TMEM127, ITPR3, GLS, UXS1,
ANXA2, GALNT1, FAM234B, GNAI3, ATP2A2, RCOR1, STX17, ARV1, CCNE2, AMMECR1L, AKAP1, NTSR2, ASTN2, NFASC, CCT4, BBS1, SLF2, MRPS30, TRPS1, GPM6B, CCDC88A, MAST1, FGF9, NAV2, SORBS3,
RARS1, TGFBR3, PHKA1, LMTK2, ITGA1, BCAS1, SATB1, MDH1, TBC1D9, MAP4, CLPX, CHD9, IL15, LSM11, PALS1, FDXR, TTLL7, ARPC1A, SETD2, SYN1, LTBP4, SELENOM, CLOCK, PBX3, LOXL3,
DDOST, HECTD4, YEATS2, NRDE2, RAB3A, ACSL5, ZMYND11, RRM2B, HR, MATCAP1, BRD3, MMP2, SEPTIN6, FARSB, ATP1B1, SRC, PCDHA2, RO60, PCDHA1, MSH5-SAPCD1, AMOT, H2BC21, DDX17, RPS6KB1, ENSG00000267228,
MAT2A, CAD, CASKIN2, FERMT2, NPRL3, BSDC1, SPTBN1, SCFD2, PTPRF, CLINT1, CALU, WDR11, RIC1, KIF1B, MRPL13, IGF2BP1, MAP2K1, DENND4C, EXOC6B, TSR1, STK39, TAOK2, PLXNA3, ACVR1B, DCAF10,
SNX6, PPM1E, C1QL3, SDHB, TUBB, MTOR, ZZZ3, PCDHGC5, SEMA6B, SGK1, IQGAP1, RBM12, LHFPL6, ASIC1, SLC2A1, NALCN, GPD2, PPM1D, DIDO1, ENSG00000258674, BRAF, DCBLD2, ADSL, ZNF704, HMGA1,
APMAP, LRP1B, CDC50A, FOXJ3, DOP1A, RAPGEF1, CAPRIN2, CNRIP1, RANBP3, TCAIM, ACTR8, MFSD6, PAF1, MMP16, ENSG00000284626, PLEKHG1, FAT4, DOLPP1, WAC, CBLC, GOLGA1, IREB2, KPNB1, ATP8A1, AFG3L2,
SCN8A, RANBP2, BCORL1, LAMB2, COL12A1, RASL10B, RASAL2, TTC39C, ADCYAP1R1, SEL1L3, USP15, TMEM248, KLHL9, IDH3G, ENSG00000285991, TP53BP2, CEMIP2, ATXN7, FARSA, SLC2A3, CHL1, POLR2E, KCNC1, SHISA4, FGD4,
LMO3, ENSG00000284431, RYR2, PPP4R2, RNF115, SIN3A, AMBP, GK5, ADK, OSBPL5, PLPP6, MYB, SYT4, SCN3A, COMMD2, RFTN1, ACP1, ANKRD28, ZBTB20, CDK5RAP2, TENT4B, MGLL, ARL8B, PEDS1-UBE2V1, COIL,
ALS2, SMARCC1, TEX10, MAGED1, CNDP2, PKM, BHLHE40, PLEKHF2, SLC38A9, TTC8, PLXND1, TLN1, FAM181A, FMNL3, RBM22, PCDHA3, NLK, ZNF341, XPNPEP3, ZNF142, CDK5R1, POLR3C, PTCH1, FLNA, HNRNPUL2-BSCL2,
TMED2, ANAPC16, VANGL1, PTTG1IP, STT3B, H2BC26, RNF138, SAMD4A, APPL2, ITSN1, SMPD1, PUM1, TBC1D13, TMF1, ADGRL2, LPL, PUM2, BECN1, NEMF, CPSF1, NOCT, HSPA9, RBBP7, SULF2, GATAD1,
TEF, SOS2, VIRMA, PSD3, HK1, ANKHD1-EIF4EBP3, RYR3, ANO3, TMCC1, CNTN2, FBXW7, ATP6V1E1, PRRC2B, NR4A2, SINHCAF, DOCK10, CLCN3, DOCK4, FBXO41, MTMR14, GABRG3, GNAL, LRP11, ZMYM2, ALYREF,
HID1, HEXIM1, ZNF281, SMARCAD1, DHRS13, STAP2, GPC2, GARS1, FAM237A, ACO2, MCM8, IL1RAPL1, TTC17, RABGAP1, ABCA3, ITPR1, RAB1A, IFT70A, STC1, CARMIL1, PHF20, H2BC18, XXYLT1, DERPC, EMP2,
COL1A2, USP20, SP3, PCDHA6, HEATR5A, UBE2S, FUBP1, BRWD3, PCDHA5, TMED1, SPEN

Targets supported by HITS-CLIP, Luciferase Reporter Assay, PAR-CLIP, Western Blot (3):
- CDK6 (cyclin dependent kinase 6)
- E2F3 (E2F transcription factor 3)
- IGF1R (insulin like growth factor 1 receptor)

Targets supported by HITS-CLIP, Luciferase Reporter Assay, Western Blot (2):
- BTRC (beta-transducin repeat containing E3 ubiquitin protein ligase)
- CCNE1 (cyclin E1)

Targets supported by HITS-CLIP, PAR-CLIP (245):
ACVR2B, ADNP, ADNP2, AGFG1, AGO2, AGPAT1, ANKRD11, ANKRD13D, ANKRD40, ANKRD52, APLP2, ARHGAP12, ARHGAP5, ARHGEF12, ARRDC4, ASB7, ASH1L, ATF2, ATG13, ATL3, ATR, ATXN1L, ATXN7L3, AVL9, BAZ2B,
BTG2, CALM1, CAMSAP1, CANT1, CCDC47, CCN3, CCT3, CDH2, CDK1, CDK12, CDR2L, CDS2, CELSR2, CHD4, CHD7, CHTF8, CLTC, CNOT6L, COPB1, CPEB2, CPSF7, CRCP, CREBRF, CSDE1, CSE1L,
CSNK1A1, CSNK2A1, CSRNP2, CTDSP2, CTNNB1, DDR1, DENND4B, DESI1, DHTKD1, DICER1, DYNC1H1, DYRK1A, DYRK2, EIF3I, EIF5B, ENAH, ENSG00000284292, ENSG00000286235, EP400, EPHB4, FAM120A, FAM199X, FASN, FBN2, FBXO34,
FGF2, FLNB, FNDC3B, FOSL2, FOXK1, FRS2, FZD6, GALNT7, GAN, GBF1, GCN1, GOLGB1, GOLT1B, GORASP2, GPATCH8, GPBP1L1, GRB2, GSK3B, HAPSTR1, HARS2, HDAC1, HDAC7, HECTD1, HERC1, HERC2,
HIPK2, HNRNPA0, HNRNPUL1, HSP90AB1, HSPA4, HSPA8, HSPE1-MOB4, HSPH1, HYOU1, IFRD2, INO80D, IPO7, IPO8, IRF2BP2, IRS1, JUP, KARS1, KIF13A, KIF23, KLHL11, KLHL15, KMT2D, LAMC1, LARP1, LPCAT4,
LRCH4, LRP10, LRP12, MACF1, MAIP1, MAP1B, MAP3K9, MAPK1, MAPK1IP1L, MAPK8, MAPRE1, MBOAT7, MINK1, MSL1, MTCL2, MTPN, NAA25, NADK, NAPA, NAPG, NCOR2, NOTCH2, NPLOC4, NSD1, NUFIP2,
NUP50, PDCD4, PDIA6, PDZD8, PEDS1, PGRMC1, PHAF1, PHKB, PHLDB2, PLAU, PLP2, PLXNB2, POLE, PPM1A, PREX1, PRKAR1A, PRKDC, PSMD7, PTGFRN, PURA, RAB10, RAB5B, RAD23B, RBMS1, RECK,
REEP3, RERE, RMDN1, RNF217, RPN1, RPRD2, RPS6KA3, RSBN1L, SACS, SBNO1, SCAI, SENP2, SEPTIN2, SLC15A4, SLC16A14, SLC20A2, SLC25A39, SLC30A1, SLC38A2, SLC39A6, SLC5A3, SLC7A2, SLC9A1, SLC9A6, SLK,
SMAD2, SMARCA4, SMARCD2, SMIM13, SNRNP200, SNRPB, SON, SPRED1, SPRYD3, SRCAP, SRSF11, STXBP3, STYX, SYPL1, TAOK1, TET3, TEX2, TLE4, TMC6, TMEM185B, TMEM87A, TPCN1, TPM3, TRMT112, TRPC4AP,
TRRAP, TSC22D3, TSLIG3B, UBE4A, UBN2, UHMK1, USP14, USP42, VMA21, VTI1B, YME1L1, YRDC, ZBTB41, ZCCHC3, ZFHX3, ZNF687, ZNF827, ZNFX1, ZSWIM1, ZZEF1

Targets supported by HITS-CLIP, PAR-CLIP, qCLASH (3):
CPD, SMAD7, ANKRD17

Targets supported by HITS-CLIP, qCLASH (1):
- CCDC6 (coiled-coil domain containing 6)

Targets supported by Luciferase Reporter Assay (1):
- WNT7A (Wnt family member 7A)

Targets supported by Luciferase Reporter Assay, PAR-CLIP (2):
- BIRC5 (baculoviral IAP repeat containing 5)
- RAF1 (Raf-1 proto-oncogene, serine/threonine kinase)

Targets supported by Luciferase Reporter Assay, PAR-CLIP, Western Blot (3):
CCND3 CCND1 CDC25A

Targets supported by Luciferase Reporter Assay, Western Blot (1):
CDK4

Targets supported by Luciferase Reporter Assay, Western Blot, qPCR (1):
- EIF4E (eukaryotic translation initiation factor 4E)

Targets supported by PAR-CLIP (937):
AARS2, ABCC10, ABCF1, ABCF2, ABCF3, ABHD14B, ABHD2, ABHD5, ABRAXAS2, ACAP3, ACIN1, ACTG1, ADAM10, ADAM15, ADAMTS16, ADAMTS20, ADGRE5, ADGRL1, AFF4, AGPAT3, AHNAK, AHSA1, AIFM1, AKAP10, AKIRIN1,
AKT3, ALG3, AMOTL1, ANAPC13, ANKIB1, ANKLE2, ANKRD12, ANKRD9, AP2A1, AP5S1, APLN, APTX, ARF1, ARF3, ARFGEF2, ARHGDIA, ARID1A, ARID5B, ARL6IP1, ARL8A, ARMC1, ASB1, ASB3, ASPH, ATAD2,
ATG14, ATG4B, ATG9A, ATP13A3, ATP1A1, ATP1A3, ATP5F1B, ATP5PD, ATP6AP1, ATP6V1A, ATXN2L, ATXN7L3B, AURKAIP1, B4GALT1, B4GALT2, BAAT, BAG3, BAG4, BAG6, BAMBI, BBC3, BCAP31, BCL2L11, BDP1, BICD2,
BICRAL, BLTP2, BNIP3, BRAT1, BRD2, BRD4, BRPF1, BRPF3, BRWD1, BTBD3, BTBD7, C11orf68, C1GALT1, C2orf68, C8orf58, C8orf76, CACNB2, CALM2, CALR, CAND1, CANX, CAP1, CASP8AP2, CBX4, CBX5,
CCDC85C, CCDC97, CCNB1, CCND2, CCNF, CCNG2, CCNT2, CCR3, CCT8, CD2AP, CD9, CDC37, CDC37L1, CDC42, CDC6, CDIPT, CDK16, CDK8, CDKN1A, CDT1, CELSR3, CENPB, CEP350, CGN, CGREF1,
CHAC1, CHCHD3, CHD8, CHML, CHMP2B, CINP, CIPC, CIRBP, CISD3, CKAP5, CKB, CLDND1, CLK3, CLN6, CLN8, CLNS1A, CLSTN1, CLUH, CNKSR1, CNNM3, CNOT1, CNOT6, COA7, COL3A1, COPE,
COPG1, COX7B, COXFA4, CPS1, CREBZF, CRIM1, CRKL, CRTAP, CSF1, CSK, CSTF2T, CTCF, CUL1, CWC15, CWC22, CYC1, CYP1B1, DAD1, DCAF7, DCHS1, DCP2, DDIT4, DDX24, DDX6, DENND11,
DHX33, DIAPH1, DKC1, DLG5, DNAJB4, DNAJC5, DNAJC8, DNASE1, DNM2, DNMBP, DOCK5, DOT1L, DPAGT1, DPH3, DR1, DROSHA, DUS2, DUSP8, DVL1, DVL3, DXO, DYRK1B, E2F2, E2F7, ECD,
EDARADD, EDC3, EDF1, EDIL3, EDRF1, EEF1G, EFTUD2, EHD1, EIF3C, EIF4A2, EIF4G1, EIF5, ELL2, ELOVL5, ENSG00000270299, EPHA2, ERG28, ERGIC1, ERGIC3, ERLIN2, ERP29, ESPL1, ESRP1, ETNK1, ETV3,
ETV6, EXOC4, EXOC5, EXOC8, EXT1, EXTL3, FAAP20, FADS2, FAM131A, FAM135A, FAM171B, FAM20B, FAM234A, FANCD2, FAR1, FBXL16, FBXL18, FBXO33, FBXW2, FEM1B, FEM1C, FEN1, FGF18, FHIP1B, FHIP2A,
FITM2, FKBP4, FLOT1, FLOT2, FNBP4, FNDC3A, FREM2, FRYL, FXR2, FYRD1, FZD1, FZD3, G3BP1, G3BP2, GANAB, GAPDH, GAPVD1, GATC, GCC1, GFM2, GFRA1, GGA1, GGA2, GIPC1, GJA1,
GLG1, GMPPB, GMPS, GNL3, GOLIM4, GOLPH3, GOT2, GPATCH2, GPR107, GRAMD1B, GRINA, GRN, GSTP1, GTF2H1, GTF3C2, GUCD1, HADH, HCFC1, HCN3, HDHD5, HELZ2, HGF, HINT1, HMCES, HMGCR,
HMGCS1, HMGXB3, HNRNPA1, HNRNPDL, HOMER2, HOXA3, HOXB13, HOXC8, HOXD13, HSPA13, HUWE1, HYCC2, ICE1, ICMT, IER3, ILF3, ILRUN, ING5, INPP5B, IRF1, IRF4, IRF9, ISY1-RAB43, ITGA2, ITM2B,
ITM2C, JADE1, KANSL1, KAT6A, KATNAL1, KATNBL1, KCTD1, KCTD12, KDELR2, KDM5C, KHDC4, KHNYN, KIF1C, KIF21A, KIF3B, KIF5B, KITLG, KLB, KLC2, KLF13, KLF6, KLHDC10, KLHL18, KLHL20, KLHL28,
KMT2A, KMT2B, KMT2C, KPNA1, KPNA3, KRTCAP2, KXD1, LAPTM4B, LARP4, LASP1, LATS1, LDHA, LETM1, LHFPL2, LIF, LIPG, LITAF, LMNA, LPAR1, LRIG1, LRRC57, LSM14A, LSR, LY6E, MAD2L1BP,
MAFB, MAFK, MAGEA4, MAP3K1, MAP3K14, MAP3K21, MAPK6, MAPKAP1, MAPRE2, MARCHF6, MARCHF7, MARCKS, MARS1, MAX, MBD5, MBD6, MCM5, MCM7, MDC1, MED1, MED13, MED13L, MED21, MED25, MELK,
METAP2, METTL4, MEX3C, MFSD12, MGA, MIEF1, MIER2, MIS18A, MKI67, MKX, MLEC, MLLT10, MMADHC, MMD, MOCS3, MORF4L1, MOV10, MPDU1, MPZL3, MRFAP1, MRPL20, MRPL3, MRPL37, MRPL4, MRPS23,
MTA2, MTCH1, MTMR11, MTMR2, MTSS2, MTX3, MYBL1, MYD88, MYL12B, MYLIP, MYO18A, MYO1C, MYO1F, MYSM1, MZT1, N4BP1, N4BP2, NAA20, NABP1, NACA, NARF, NARS1, NCAPD3, NCSTN, NDUFA1,
NDUFA9, NDUFAF4, NDUFS6, NEB, NECTIN3, NELFA, NEMP1, NES, NF1, NF2, NFE2L1, NFIA, NFIC, NFIX, NGRN, NIPSNAP1, NKAP, NMT1, NOL10, NOL4L, NONO, NOP14, NPM1, NPTN, NPY1R,
NRBP1, NSMF, NUAK2, NUDT21, NUDT5, NUP160, NUP214, NUP58, NUP88, OASL, OBI1, ODC1, ONECUT2, ORMDL2, OSBP, OSBPL1A, OSBPL2, OXA1L, P2RX4, PABIR1, PABPN1, PAFAH1B1, PAFAH1B2, PARP1, PARP12,
PARP16, PATL1, PCBP1, PCDH17, PCDH9, PCMT1, PCNX3, PDE4D, PDLIM5, PDS5A, PEA15, PEBP1, PEX13, PGD, PHACTR2, PHAX, PHF1, PI4K2B, PIF1, PIGC, PIGO, PIK3CA, PIP4K2C, PIP5K1B, PISD,
PKD1, PLAAT3, PLAG1, PLAGL2, PLCB3, PLCL2, PLEC, PLEKHA1, PLEKHD1, PLEKHO2, PLK1, PLPP3, PLRG1, PMEPA1, PNKD, PODXL2, POFUT1, POGZ, POLDIP3, POLQ, POLR2B, POLR2L, POLR3E, POU6F1, PPIG,
PPIH, PPP1CA, PPP1R12A, PPP1R15A, PPP2R2A, PPP2R2D, PPP2R5D, PPP2R5E, PPP4R1, PPRC1, PPTC7, PRDM1, PRKAA1, PRKACA, PRKCSH, PRMT1, PRPF31, PRPF8, PRPS1, PRR3, PRRC2C, PRUNE1, PSKH1, PSMB5, PSMD5,
PSMD6, PSME3, PSME4, PTBP1, PTBP2, PTBP3, PTDSS2, PTHLH, PTK7, PTP4A2, PTPA, PTPN12, PTPN14, PUS3, PXN, PYCR2, PYGO1, QKI, R3HDM4, RAB11A, RAB1B, RACK1, RAD21, RAD9A, RALGAPB,
RANGAP1, RAP1GAP, RAPGEF2, RASIP1, RASSF8, RBM14, RBM25, RBM34, RBM42, RBM5, RBMS2, RC3H2, REEP4, RETREG2, REV3L, REXO1, RFC3, RFX1, RFX7, RGP1, RGS9, RHBDD1, RHBDD2, RHOF, RICTOR,
RIF1, RIMKLA, RIT1, RMDN2, RNF10, RNF11, RNF166, RNF38, RNF44, RORA, RPL19, RPL3, RPL8, RPS28, RPS4X, RPS5, RPS6KA1, RPS6KA5, RRAGA, RRP12, RTL8C, RTN3, RUFY1, S100A11, S100A16,
SACM1L, SAMD4B, SAMD8, SARDH, SARS2, SAT1, SAV1, SBDS, SBF1, SCAF4, SCAF8, SCAMP3, SCD, SCP2, SCRIB, SDAD1, SDC4, SDCBP, SEC22C, SEC24A, SEC61A1, SELENOF, SELENOI, SEMA7A, SERINC3,
SERPINH1, SESN3, SETD1A, SETD3, SETD5, SETDB2, SEZ6L2, SFPQ, SFT2D2, SGMS1, SH3BP5L, SH3GLB1, SHCBP1, SHPK, SIAH1, SIK1, SKIDA1, SKP1, SLC16A3, SLC20A1, SLC25A1, SLC25A11, SLC25A36, SLC27A4, SLC30A5,
SLC35A4, SLC35B1, SLC35B2, SLC35E1, SLC37A4, SLC38A7, SLC39A1, SLC39A14, SLC39A3, SLC39A7, SLC44A1, SLC44A2, SLC45A4, SLC4A2, SLC5A6, SLC61A1, SLC67A2, SLC6A9, SLC71A1, SLC7A1, SLC7A5, SLCO4A1, SLIT2, SLMAP, SMAD1,
SMARCA1, SMC2, SMG1, SMG5, SMU1, SMYD5, SNIP1, SNRPA, SNX16, SOCS2, SOCS4, SOCS6, SP1, SPARC, SPART, SPOCK1, SPRY1, SPRYD4, SPTLC1, SREBF1, SRF, SRM, SRPK1, SRRM2, SSH2,
SSR1, SSRP1, SSU72, ST14, STK11IP, STK38, STMN1, STT3A, SUCLA2, SUMO3, SUPT6H, SVIP, SYS1, SYVN1, SZRD1, TAF1D, TANC2, TANGO6, TBC1D16, TBC1D20, TBC1D31, TCF20, TCP1, TCTN3, TDRD9,
TENT4A, TEX264, TFAP2A, TFRC, TGFB2, TGFBR2, TGIF2, THAP11, THOC2, TIAL1, TIMM9, TM4SF1, TMA7, TMBIM1, TMED7, TMED8, TMEM14A, TMEM179B, TMEM203, TMEM216, TMEM222, TMEM245, TMEM258, TMEM259, TMEM265,
TMEM60, TMEM63B, TMEM97, TMT1A, TMTC2, TMUB1, TNFAIP2, TNFAIP3, TNPO1, TNPO2, TNRC6A, TOB1, TOB2, TOM1L2, TOMM34, TOMM70, TOPORS, TOR1AIP2, TPD52, TPM2, TPRA1, TRABD, TRAF4, TRAPPC1, TRIM35,
TRIM39-RPP21, TRIM56, TRIP10, TRIP11, TRIP12, TRIT1, TRMT10C, TRMT6, TSC22D2, TSEN54, TSPAN3, TSPYL1, TSPYL2, TTBK2, TTC9, TTI1, TUBGCP4, TXLNA, TXNL4B, U2AF2, UACA, UBA1, UBA3, UBA6, UBE2D3,
UBE2E1, UBE2E3, UBE2I, UBE2J1, UBE2Q1, UBE2R2, UBFD1, UBR4, UBR5, UBR7, UBTF, UFC1, UROD, USO1, USP22, USP5, UTS2R, UXT, VASP, VCP, VEZF1, VEZT, VPS4A, VPS4B, VPS72,
WASF2, WASHC5, WBP1, WBP1L, WBP2, WDCP, WDR3, WDR33, WDR43, WDR45B, WDR46, WDR59, WDR6, WDR77, WEE1, WRNIP1, WSB1, WSB2, WWC1, XPO1, YEATS4, YES1, YIPF3, YTHDC1, YTHDF1,
YWHAB, YWHAE, YWHAG, YWHAH, YWHAQ, ZBED5, ZBED6, ZBTB10, ZBTB40, ZBTB43, ZC3H15, ZDHHC13, ZDHHC7, ZFAND1, ZFHX4, ZFP36L1, ZFP36L2, ZFP91, ZFX, ZFYVE26, ZMAT3, ZMIZ1, ZNF217, ZNF24, ZNF277,
ZNF462, ZNF574, ZNF597, ZNF618, ZNF678, ZNF703, ZNF706, ZNF774, ZNF777, ZNHIT1, ZSWIM3, ZW10

Targets supported by PAR-CLIP, Western Blot, qPCR (1):
- CHUK (component of inhibitor of nuclear factor kappa B kinase complex)

Targets supported by PAR-CLIP, qCLASH (5):
- TRIP6 (thyroid hormone receptor interactor 6)
- POLR1C (RNA polymerase I and III subunit C)
- BCL2 (BCL2 apoptosis regulator)
- XPO5 (exportin 5)
- GFPT1 (glutamine--fructose-6-phosphate transaminase 1)

Targets supported by Western Blot (1):
- MMP9 (matrix metallopeptidase 9)

Targets supported by Western Blot, qPCR (1):
TAB3

Targets supported by qCLASH (6):
SDC2 DHX40 RNPS1 ZNF318 RPS6 STK35

microRNA: hsa-miR-497-5p
